Organism: Homo sapiens
Source: miEAA, NPInter mature

microRNAs (5):
hsa-miR-410-3p, hsa-miR-144-3p, hsa-miR-374b-3p, hsa-miR-374a-3p, hsa-miR-382-5p

microRNA set: PTPLAD2
